Organism: Homo sapiens
Source: GenCC gene-disease validity submissions

Genes (1):
- GRIK2 (glutamate ionotropic receptor kainate type subunit 2): strong (autosomal dominant, Labcorp Genetics (formerly Invitae)) PMID:34375587; strong (autosomal dominant, G2P) PMID:34375587; strong (autosomal dominant, PanelApp Australia) PMID:17847003 PMID:25039795

Disease: neurodevelopmental disorder with impaired language and ataxia and with or without seizures
Identifier: MONDO:0859201
